Gene set: proteasome-mediated ubiquitin-dependent protein catabolic process (GO:0043161)
Species: Saccharomyces cerevisiae
Database: YeastEnrichr library GO Biological Process 2018
Set type: genes annotated to a Gene Ontology biological process

Genes (66):
- ACL4 (Acl4p)
- ATG19 (Atg19p)
- BRO1 (Bro1p)
- CDC16 (anaphase promoting complex subunit CDC16)
- CDC20 (ubiquitin-protein transferase activating protein CDC20)
- CDC23 (anaphase promoting complex subunit CDC23)
- CDC26 (anaphase promoting complex subunit CDC26)
- CDC27 (anaphase promoting complex subunit CDC27)
- CDC31 (centrin)
- CNE1 (calnexin)
- CUZ1 (Cuz1p)
- DER1 (derlin)
- DIA2 (DNA-binding SCF ubiquitin ligase subunit DIA2)
- DOC1 (anaphase promoting complex subunit DOC1)
- DSK2 (ubiquitin domain-containing protein DSK2)
- EPS1 (protein disulfide isomerase EPS1)
- FYV10 (glucose-induced degradation complex subunit FYV10)
- GIM3 (tubulin-binding prefolding complex subunit GIM3)
- GRR1 (SCF ubiquitin ligase complex subunit GRR1)
- HLJ1 (type I HSP40 co-chaperone HLJ1)
- HRD1 (E3 ubiquitin-protein ligase HRD1)
- HRD3 (ubiquitin ligase complex subunit HRD3)
- HRT1 (SCF ubiquitin ligase complex subunit HRT1)
- HRT3 (SCF ubiquitin ligase complex subunit HRT3)
- JEM1 (Jem1p)
- KAR2 (Hsp70 family ATPase KAR2)
- LCL2 (Lcl2p)
- MET30 (ubiquitin-binding SDF ubiquitin ligase complex subunit MET30)
- NAT3 (peptide alpha-N-acetyltransferase complex B subunit NAT3)
- OTU1 (ubiquitin-specific protease OTU1)
- PBN1 (Pbn1p)
- POF1 (nicotinamide-nucleotide adenylyltransferase)
- PRE1 (proteasome core particle subunit beta 4)
- PRE2 (proteasome core particle subunit beta 5)
- PRE3 (proteasome core particle subunit beta 1)
- PRE4 (proteasome core particle subunit beta 7)
- PRE5 (proteasome core particle subunit alpha 6)
- PRE6 (proteasome core particle subunit alpha 4)
- PRE7 (proteasome core particle subunit beta 6)
- PRE8 (proteasome core particle subunit alpha 2)
- PRE9 (proteasome core particle subunit alpha 3)
- RAD6 (E2 ubiquitin-conjugating protein RAD6)
- RAD7 (UV-damaged DNA-binding protein RAD7)
- RKR1 (ubiquitin-protein ligase RKR1)
- RMD5 (ubiquitin-protein ligase RMD5)
- RPT1 (proteasome regulatory particle base subunit RPT1)
- RPT2 (proteasome regulatory particle base subunit RPT2)
- RPT3 (proteasome regulatory particle base subunit RPT3)
- RPT4 (proteasome regulatory particle base subunit RPT4)
- RPT5 (proteasome regulatory particle base subunit RPT5)
- RPT6 (proteasome regulatory particle base subunit RPT6)
- RSP5 (NEDD4 family E3 ubiquitin-protein ligase)
- SEM1 (proteasome regulatory particle lid subunit SEM1)
- SHP1 (protein phosphatase regulator SHP1)
- SIS1 (type II HSP40 co-chaperone SIS1)
- SSM4 (E3 ubiquitin-protein ligase SSM4)
- STS1 (Sts1p)
- SWM1 (Swm1p)
- UBP14 (ubiquitin-specific protease UBP14)
- UBX2 (Ubx2p)
- UBX4 (Ubx4p)
- UBX5 (DNA protein crosslink repair co-factor UBX5)
- UCC1 (Ucc1p)
- UFO1 (SCF ubiquitin ligase complex subunit UFO1)
- USA1 (Usa1p)
- YIL001W (uncharacterized protein)
